GO0052723 inositol hexakisphosphate 1 kinase activity
Homo sapiens, miEAA, miRWalk GO mature

microRNAs (12):
hsa-let-7b-5p hsa-let-7c-5p hsa-miR-1-3p hsa-miR-125a-3p hsa-miR-125a-5p hsa-miR-125b-5p hsa-miR-18a-3p hsa-miR-330-5p hsa-miR-744-5p hsa-miR-877-3p hsa-miR-93-5p hsa-miR-98-5p
